GO term: NEDD8 conjugating enzyme activity
Species: Homo sapiens
Database: Gene Ontology annotations
Description: Isoenergetic transfer of NEDD8 from one protein to another via the reaction X-NEDD8 + Y = Y-NEDD8 + X, where both the X-NEDD8 and Y-NEDD8 linkages are thioester bonds between the C-terminal amino acid of NEDD8 and a sulfhydryl side group of a cysteine residue.
Identifier: GO:0061654
Parent terms: is a NEDD8 transferase activity; is a ubiquitin-like protein conjugating enzyme activity
Aspect: molecular function
Evidence codes: EXP inferred from experiment; IDA direct assay; IEA electronic annotation

Genes annotated directly (2):
- UBE2F (ubiquitin conjugating enzyme E2 F (putative)): enables, IDA PMID:19250909; EXP PMID:23201271; IDA (has input CUL5; part of protein neddylation) PMID:23300442; IEA
- UBE2M (ubiquitin conjugating enzyme E2 M): enables, IEA
